Set: interferon
Species: Homo sapiens
Database: Harmonizome dataset GeneRIF Biological Term Annotations
Set type: biological term
Association: gene-biological term associations from literature-supported statements describing functions of genes
Measurement: association by literature curation

Genes (298):
ACP5, ADAR, ADCYAP1, AFP, AGR2, AIRE, AKT1, AMBN, APOBEC3A, APOBEC3G, APOE, ARNT, BST2, BTLA, C2, CALR, CAMP, CASP1, CASP8, CCL2, CCL5, CCND3, CD163, CD274, CD28,
CDC25A, CDC37, CDK2, CDK4, CEMIP2, CGAS, CHUK, CIITA, CLDN2, CLEC2D, CMTR1, COL1A1, COL1A2, CREBBP, CSF2, CST3, CTLA4, CTSB, CTSS, CXCL10, CXCL8, CXCL9, CXCR3, CXCR4, DDX41,
DEF6, DHX58, DIO2, EDN1, EIF2AK2, EIF2AK4, EIF4E, ELOBP2, EMSY, EP300, EZH2, F3, FAS, FCGR2A, FCGR2B, FOXO3, FXN, GBP1, GBP2, GCA, GSK3B, GTF2B, GZMB, HFE, HLA-DRB1,
HMGB1, HNRNPA1, HNRNPA2B1, HSP90AA1, HSP90AB1, HTR1A, IDO1, IFI16, IFI27, IFI30, IFI35, IFI44, IFIH1, IFIT1, IFIT2, IFITM1, IFNA1, IFNA10, IFNA13, IFNA14, IFNA17, IFNA2, IFNA21, IFNA4, IFNA5,
IFNA6, IFNA7, IFNA8, IFNAR1, IFNAR2, IFNB1, IFNG, IFNG-AS1, IFNGR1, IFNGR2, IFNL1, IFNL2, IFNL3, IFNL4, IFNLR1, IFNW1, IFRD2, IFT54, IGF2, IKBKG, IL10, IL10RB, IL12A, IL12B, IL15,
IL18, IL1B, IL2, IL27, IL31RA, IL32, IL4, IL5, IL6, IL7, IL9, IRAK1, IRF1, IRF2, IRF2BP1, IRF2BP2, IRF3, IRF4, IRF5, IRF6, IRF7, IRF8, ISG15, ITGA11, ITGB2,
ITPA, JAK1, JAK2, JAK3, KCNH7, KLRC1, LAMP3, LGALS9, LILRA4, MAGEC2, MAP3K14, MAPK1, MAPK14, MAVS, MDM2, MECP2, MED8, MIR122, MIR146A, MIR190A, MIR26A1, MIR26B, MIR30B, MIRLET7B, MKI67,
MMP1, MMP9, MTOR, MUC1, MX1, MYC, MYD88, NCOA1, NCR3, NDUFA13, NFKB1, NLRC5, NLRX1, NOD1, NOS2, NOS3, NR3C1, NR4A1, OAS1, OPTN, OSM, P2RY11, PDGFB, PIAS2, PITX1,
PLA2G2D, PLK1, PLSCR1, PMAIP1, PML, PPIB, PRKCA, PRKCD, PRKCH, PRKCZ, PRKRA, PRL, PSMB8, PTGDR2, PTPN13, PVR, PYHIN1, RC3H1, RELA, RET, RIGI, RIOK3, RIPK1, RNF114, ROBO3,
RPS6KB1, RPTOR, RSAD2, SCRIB, SFTPD, SIGLEC1, SIKE1, SLC5A5, SLX4, SMAD3, SMAD7, SMARCA4, SNCA, SOCS1, SOCS2, SOCS3, SPP1, SRF, STAT1, STAT2, STAT3, STAT4, STAT6, STING1, TANK,
TBK1, TBX21, TCERG1, TG, TGFB1, TICAM1, TIMP1, TLR2, TLR3, TLR4, TLR7, TLR8, TLR9, TNF, TNFAIP3, TNFRSF10A, TNFRSF10B, TNFSF10, TNFSF13B, TNFSF4, TP53, TPO, TRAF2, TRAF3, TREX1,
TRIM21, TRIM22, TRIM32, TRIM38, TRIM39, TRIM39-RPP21, TRIM4, TRIM7, TYK2, TYMP, UBD, UBE2E2, UBE3C, UBR4, USP18, VCAM1, VEGFA, VIP, XAF1, YBX1, ZBP1, ZC3HAV1, ZNF143
